Organism: Canis lupus familiaris
Source: Gene Ontology annotations
Aspect: biological process
Evidence codes: IEA electronic annotation

Genes annotated directly (1):
- KDM1A (lysine demethylase 1A): involved in, IEA

GO term: regulation of primitive erythrocyte differentiation
Any process that modulates the rate, frequency, or extent of primitive erythrocyte differentiation. Primitive erythrocyte differentiation occurs as part of the process of primitive hemopoiesis.
Identifier: GO:0010725
Synonyms: regulation of primitive erythropoeisis; regulation of primitive RBC differentiation; regulation of primitive red blood cell differentiation
Parent terms: is a regulation of erythrocyte differentiation
Regulates: regulates primitive erythrocyte differentiation
